ZBTB7B
Homo sapiens, Harmonizome dataset JASPAR Predicted Human Transcription Factor Targets 2025

zinc finger and BTB domain containing 7B. This gene encodes a zinc finger-containing transcription factor that acts as a key regulator of lineage commitment of immature T-cell precursors. It is necessary and sufficient for commitment of CD4 lineage, while its absence causes CD8 commitment. It also functions as a transcriptional repressor of type I collagen genes. Alternatively spliced transcript variants have been found for this gene. [provided by RefSeq, Jan 2012] (NCBI Entrez Gene Database, 51043)

Link: https://ncbi.nlm.nih.gov/gene/51043
Set type: transcription factor
Association: target gene-transcription factor associations predicted using known transcription factor binding site motifs
Measurement: association by computational motif search

Genes (2500):
MC5R, KRT1, DHRSX, ZBED1, MRPL41, PGAM4, PIP4P2, FARP2, RRP12, TMSB15C, SMIM44, GNG7, RORA, DUX4, SBDS, SEMA6B, KLHL21, KRT2, CYTH3, SLC17A7, ADI1, H4C15, ZNF200, CNOT12, H3C7,
TAGLN2, GBX1, MNS1, PNCK, CDC42EP5, TNFRSF8, POMGNT2, PNMA5, PLEC, TDRP, P2RY8, CACNB4, DKK3, ITIH5, PPP1R9B, CLUL1, JAZF1, DSC3, MYO1E, NCAPH2, CHRNE, OPN1MW3, ANKRD11, CXXC1, HAGH,
FAHD1, KLHL7, TBCD, RGS9BP, KRT5, HNRNPA0, NAT9, SLC38A12, MTCL2, INTS5, HDDC3, ELFN1, LOC102724428, B4GAT1, CXCL12, CCDC102A, MRPL30, ELFN2, SNAI1, CALY, CYTH1, KRT10, KIAA2013, POLGARF, UBL4A,
CDYL2, AKIP1, DENND2B, SLC25A6, SPG7, ARMC6, SPATC1L, TLE4, UBE2M, LYSMD4, ATXN1, TMEM52, KRT76, PAXIP1, ZNF784, MYCBP2, KRT9, PCBP3, RNF208, SLC12A7, SH3PXD2B, CHTF8, DERPC, USP12, KCNH8,
GALNS, ASH1L, MSTO1, NKAIN3, CNKSR3, MYLK3, TELO2, ZNF787, RHEB, ABL2, NICN1, UNC13A, FMNL3, PNMA6F, EGR3, DNAJC24, DCDC1, ARID4B, H3C13, AFDN, SYNCRIP, RBMX, TCF3, RBFOX2, ZNF367,
LMNB2, TNIP2, UBTD2, LZTS1, TPTEP2-CSNK1E, MAGEA1, NRAS, KLF16, ICA1L, HID1, YBX2, PHF21B, LRFN1, POTEF, H2AB2, DAPK3, LRRC4B, HES6, MORC3, HAUS6, MARCKSL1, PRPF31, DOLK, PRXL2B, ISY1-RAB43,
AFAP1, MMP24, POLK, DRD2, KCNB2, TRIM6-TRIM34, PPP3CA, RELB, SCGB1C2, RAB40B, USP42, NRCAM, PABPC4, ARL17B, OLFM2, CT47A4, CT47A3, CT47A2, CT47A1, CT47A9, CT47A8, CT47A6, CT47A5, CT47A12, CT47A11,
CT47A10, MAG, ABHD1, CIZ1, SELENOW, C3, UNC93B1, MUL1, SEMA5A, RUFY2, PLD3, TNNI3, SETDB2, MEX3D, NMT2, PTPRZ1, TCEA1, SHC2, AGPAT3, FRA10AC1, EME1, DPYSL4, BEX2, ABHD3, MIB1,
CHCHD7, MTMR12, IGFBPL1, INSR, BICD2, BACE2, TMEM161A, ARPC4-TTLL3, FAM171A1, MSANTD2, FANCI, SLBP, MPP3, CHST1, ANHX, RBFA, LRRC27, STK32C, TRIM46, FRMD4B, CCDC117, ARMCX2, NCBP2, NCBP2AS2, TMEM271,
ABCD1, LONP1, RBPMS2, TMUB1, LRIF1, LAMP2, PRR20E, LEP, GAL3ST3, DLK2, COBL, USP49, RAB29, ANKRD18A, ANP32E, NACC1, DERL1, RNF212, IMMP2L, MAFG, TSTD1, CORIN, DUSP13B, ADGRB1, KRT13,
ELL, RCAN1, FBXL16, SHQ1, KCNT1, LPAR1, MAGT1, SYT13, SH3BP4, TEX22, CERS1, DYNC1LI2, TAL1, GLRX2, MORN1, DVL2, ZNF44, ZBTB34, ASTL, PRDM10, ZDHHC20, RCAN2, GRB10, SKP1, LCN10,
KCNG3, OPA3, CNRIP1, SLIT3, MAPK15, PRKAR1B, MEMO1, PPP1R12C, HECTD4, RNASET2, FSTL1, DHDDS, PTPRN, NCOA3, RAB11FIP3, TMEM175, GAK, DYRK1B, MRPL16, FDXR, ACER1, RMI1, TAMALIN, PTPRN2, CTAG1B,
TEX30, HOXA10-HOXA9, CSTB, PROC, TMEM130, MTA3, PRKCE, RPL36, ARHGAP32, ZNF768, PMEPA1, SUGP2, POLG2, CT47A7, MADCAM1, BRME1, ASAP3, RHOC, REEP5, ST20-MTHFS, DUSP8, KRT3, ZNF667, NDUFA11, ZNF629,
TEX261, UPF1, ITGB2, MAT2A, ADAM9, TM2D2, UBE2J1, ARHGEF3, PSMG3, COMP, CLIP1, CTXN1, CAPN5, ADCY8, NCBP3, MOV10L1, IRX5, BOLA2B, ANKRD33, CAB39L, MAGEA3, ARL4C, UNC5A, TTYH1, TSPY10,
PPIC, VPS35L, TAPT1, GGPS1, LRRC41, LARP1B, TSKS, MRPL14, TMEM127, UXT, BTG3, JARID2, IQANK1, HACL2, SLC38A3, KCTD9, SLC7A1, STMN1, N4BP2, OBP2B, DNMBP, PAGE1, TIAM2, PARD3, RNF103-CHMP3,
YY1AP1, FTCD, RNASEH1, NLRP3, MSANTD3-TMEFF1, FASN, WDR43, POC1B-GALNT4, TSR3, PLCXD1, MAP7D2, CST5, SDHD, TIMM8B, SCML2, EDC3, TACC3, FBXL6, CYB561, DPEP2, GATD1, ELOVL1, LMO1, SEPTIN1, UBE2L6,
CEBPB, SIGIRR, AGTPBP1, MMACHC, KCTD10, UBE3B, TCAF2, CDK5R2, RBSN, CENPB, IL13, CERT1, MKI67, PLAG1, PGF, CALM3, PLAGL1, USP32, NUCKS1, ANP32B, GSPT1, RNPS1, CTDSP2, FKBP8, ZFTRAF1,
CUX1, LRRC59, MED13L, ACAA1, SOX11, ERAS, NAP1L1, LMBR1, NBAS, ANKRD28, IRS2, NKRF, NAPSA, TIAL1, CADM4, ZFP37, PER1, PGBD5, CTNNAL1, GPAA1, BRF1, ACOT12, MCM6, POU3F1, CDC42EP4,
TLCD2, COL4A3, H2BC4, KDM5B, SHANK3, COG2, TMCC1, EHBP1L1, TPTE2, SLC4A8, RCOR1, DUSP4, NME3, UNKL, SLC1A5, GGNBP2, SLC30A1, TMEM121B, SEC14L3, MZT2A, HTR1D, TXNL4A, PANX2, PRELID1, RAB24,
ERRFI1, EGFL7, TCF7L2, RGS17, CADPS, GFPT1, PURB, FAM120A, KRABD3, STRN3, CNPY2, CKB, PHF13, KNDC1, OR3A2, TUBB2A, CARS1, SHMT1, LCORL, FZD10, FBXO6, ZC3HAV1L, TRIM3, SSX2IP, DDX6,
CPNE7, PLXNB2, LETM1, MYO18B, KRI1, PPP2R3B, SCO2, PIGQ, NHLRC4, ATP5F1D, ZNF853, MSL3B, MOB3C, BMP2K, ADAM33, TREX2, COL11A1, SNED1, HM13, TMPPE, OPRK1, HDAC7, BRD4, TPPP, JMJD8,
RC3H2, DRC4, DACT3, FOXK2, BEND7, PRRT1, PIP4K2A, ASPNAT, VCPIP1, KANK3, KYAT1, ARR3, NPIPA2, GMFB, NPAS1, LNX1, SP4, RNASE1, NBPF10, APOLD1, CD164L2, CORO2A, FNDC10, ATL2, FYTTD1,
EPOR, MEI1, TMEM44, RAPH1, MRTO4, RIPPLY3, ETFB, LAMC1, FEM1C, COX8A, KCNH2, NUP188, SUPT20H, DBNDD1, TXNDC5, SYCP2, OXCT2, RAP1GDS1, GPR4, UQCRFS1, DHX9, EIF5AL1, PXDN, LRRFIP1, CELF5,
MAP6D1, MEGF11, HOXA10, FYCO1, IQSEC1, HRNR, TMEM167B, NOM1, AJAP1, PSMA7, NPTX1, HCN1, INTS3, MCM7, RBM14-RBM4, DHX15, LMF2, TVP23C-CDRT4, RAPGEF1, DNAJC14, SH2D5, ANP32A, SHROOM1, MYL6, TMEM275,
ELF2, RPL15, TNFRSF12A, GUSB, EEFSEC, NKX3-2, MBOAT2, DMTN, SFXN2, TMEM168, POC1A, RALGAPA2, DUOX1, LOXL4, DPYS, GIPC1, RAB3B, CCDC57, EPB41L4A, TEAD3, PEAK1, LRRC75A, CCDC169-SOHLH2, SLC35E2B, RBFOX3,
OTOG, SLC7A5, HOXB9, SKI, RBX1, SHANK1, MSRB1, GNAQ, SLC12A4, PHF23, COL4A1, SNTG2, LRRTM1, LIMD2, NUP153, DEPTOR, STIL, MBOAT7, TSEN34, PRKAA1, RBM33, SSRP1, ANK1, TTC16, HCN2,
IFI6, PANK3, CFL2, SMPD2, PPIL6, TLR5, UXS1, STK10, XPO6, PIEZO1, NDUFAB1, NDUFB3, MPZ, CACNG1, COL9A2, DGCR6L, SAMD11, MAP6, FANK1, DHX32, PEG10, SGCE, NTAQ1, SNX4, LOC102724560,
SEPTIN11, FBXW5, CHMP4B, MBIP, TPGS1, HSPA14, CDNF, NUAK1, INSM1, GFI1, OSBP, FBXL20, CT47B1, MXD4, THRAP3, ACD, MELTF, NELFA, FIZ1, TUBA1B, CDKL5, AXIN1, TMEM150A, USP39, GADD45B,
HNRNPD, SSU72, TMEM267, LRRC45, IQSEC2, TMEM160, STARD7, DENND4A, HAUS7, LGALS7B, DOCK11, EFHD2, GPR68, NONO, CEP95, MINDY2, ABO, SLC32A1, DCTN1, PRMT9, NIPAL1, NFXL1, CIAO1, RINT1, AMIGO1,
SLC7A2, PRMT5, PEMT, ISYNA1, GNPTG, SPAG9, ANXA2R, OR52N2, SAR1A, HDDC2, SLC6A19, PTK6, COL7A1, SNIP1, PRICKLE1, MSI1, USP34, PLCH1, MAGEA12, SND1, GDNF, CARD11, WIPF1, CUEDC1, TMEM255A,
RBM12B, NPAS3, TRAP1, VPS37B, UPF3B, PRTN3, MSL2, UBALD1, VASN, SPIN2B, WNT11, LRCH2, CCDC167, SMIM10L2B, TMCC3, TIA1, CERS6, YTHDC1, WDR81, HYCC2, CDC25B, ANKRD9, MAP4, HYCC1, FBLL1,
MIMS2, RNASEH2A, MED16, SIN3A, C1QL3, RGCC, KCNA7, TSTD2, RSBN1L, FUOM, WDR37, TFB2M, CNST, LPAR2, SDC4, ATP9A, TUBB, FLCN, TTC3, PIGP, DDIT4L, KCNH4, FNIP2, RRS1, VSX1,
QKI, FAM169A, FANCA, MRTFA, KRT24, PTPRU, TOX, CMTM2, UPF2, PNMA6E, SERTAD3, ARL16, ID2, MEIS3, DCXR, MN1, CNOT6L, UNC13D, CNOT1, NKX2-3, HELZ2, ZBTB39, FBXL15, STRBP, CSKMT,
CLPTM1L, LARP6, ESCO1, KCNK17, TOR1AIP2, ELOVL7, SH3KBP1, ICMT, AFAP1L2, TBC1D31, SEC16A, FAM161A, POLR1A, ITGB1BP1, PDCD7, COASY, ZNF682, RC3H1, BCOR, HDAC3, RELL2, DNMT3A, CRTAC1, MYO9A, TSEN54,
SRFBP1, ADRA1D, AK7, PDRG1, MRPS25, GCSH, SAMD4B, GMFG, RIPK2, DERL2, IRAK1, PPIP5K1, TBL3, COPS6, DUSP13A, TBL1Y, ALYREF, ACADVL, EDARADD, FAF1, DPPA2, PPP1R2B, CUTA, B4GALT5, NCOA2,
TMEM218, ALPK3, RLBP1, CIMAP1B, INHBB, CHST15, MYB, DNMT1, S1PR2, KCTD20, PXT1, KIF1B, PXMP2, POLE, ELAC2, CTC1, DCTPP1, PACSIN2, PPP1R13L, TTLL10, LNPK, TFPT, NTN4, CETN3, PMAIP1,
ATP5PD, STIM2, TFR2, FRS2, MSH2, SLC4A11, CDIP1, ATP5MC3, RADIL, OXA1L, ANGPTL4, IER2, STX10, COL4A4, HACD1, RNF228, ATP2B3, EP400, TTC9, GGTLC3, KLHL9, FIGLA, FAM151A, RRAGC, ACAD11,
HOXA7, XRCC2, SPDYE10, STRN4, PTTG1IP, RMP64, TMED7-TICAM2, NFAM1, OSR1, DTX3, NPC1L1, LARP4B, CAPRIN1, INTS12, GLB1, CCDC88A, FOXP1, CCL25, SUSD6, SMARCA4, ARHGAP17, MKNK1, TAF5L, URB2, SEL1L,
ADAP1, RNF207, PARP1, SNTA1, OLA1, EPHA10, DENND2D, LDHD, CHST8, SLC38A4, RAB25, MKNK2, ENSA, SNAP91, TTBK2, FAM78A, NUAK2, ARHGAP9, TWIST2, FAM219A, RBPJL, KLF10, NXPH2, HAND2, COIL,
RAB6B, DOCK6, CDK17, IL11, PCGF1, ZBTB18, OXER1, SLC25A23, DCP1B, ANAPC4, CABYR, BRD1, EIF2A, NANOS3, PEPD, ATP5F1B, SMPD1, IDI1, PPP2R1B, CENPU, CDH22, SURF4, STKLD1, ZC3H7A, NBPF15,
CPT1B, FLVCR1, SOCS6, PPP1R3F, MYBPC3, GPCPD1, AOPEP, SLC5A8, SLC6A4, CGB8, LHX3, PYCR3, MAGEA4, TRAPPC2, OFD1, HDAC9, TRPV4, FOXK1, OSBPL1A, CIAO3, ACKR1, HBEGF, WFDC1, SH3GL1, MAP3K9,
MYL9, SOS2, ADD2, DZIP1L, PDZD2, DNAJC8, STAC2, RDH14, ZNF670, GUCY1A2, MYCBP, TIGD5, P3H1, EZR, ARPIN-AP3S2, DUSP18, ELOF1, COQ3, BEGAIN, LPCAT4, KIAA2012, SLC75A1, CPNE1, NTN3, PHACTR2,
TCEAL6, ZFTA, TJP1, FAM168A, DALRD3, P2RX2, SLC35B4, EMC1, BAG5, NFATC1, SORT1, RHBDF1, SLC24A4, ZFAND4, RASGEF1A, COA8, GPRIN2, NSMCE1, HDGFL3, ZNF75D, ZNF449, EXOC2, DUSP12, MICOS13, MED26,
RPS11, MROH6, SVBP, ADISSP, LRRC72, DNAAF8, FBF1, TACR1, TRPM7, ZIM2, PEG3, NR3C2, FAM171A2, PLEKHA7, SS18L1, FAM193A, DMWD, CAMSAP1, ZBTB45, MSRB3, TMEM200B, KIF3C, CBX4, TRIM37, ADAMTSL5,
HSPA8, ZFYVE19, SHCBP1, CBLN1, IRF2, RAB15, DOCK1, RAB22A, MDM4, DPEP3, SLC39A13-AS1, IFRD2, TBL2, UQCC5, FAM81A, ZNF329, TTC19, TLE6, ZSWIM7, TGIF1, ZNF607, CHST14, PHIP, PFN4, FAM217B,
ZNF641, PDZD4, POTEI, MRPL35, IL17F, STX5, TNFRSF10B, RGMA, PUM1, P2RX5, EIF4G2, GPRIN1, PSMA2, MRPL32, ADGRL1, KPNA1, GJA4, PTGES2, DLG5, PCYT2, PARP6, NHSL3, MMP28, CSNK1G1, RABL2B,
PRR19, LINS1, SIMC1, WASF2, TACSTD2, PLPP2, TARS3, LMF1, PURG, WRN, CCNE2, ZNF865, VPS13C, PLA2R1, ZNF730, SPG21, TRPM6, SCGB3A2, STAT3, RBL1, MTDH, NNAT, MOB1B, ERCC2, RHOB,
FBN1, FOSL1, ADAD2, RPH3AL, RUVBL1, ECHDC3, HSPA5, ARL3, TMEM132B, CAPN12, ADAM17, MMP11, DUSP5, SNCA, KLK15, GPSM1, USF3, PPM1K, KIAA0040, VTI1B, OR2AP1, CDC37, PTGIS, STARD9, SCYGR6,
SCYGR3, ZNF628, SLC2A1, KDM1A, TEX46, MRPS34, SPTBN1, AAMP, PHF5A, NPPC, CHRFAM7A, ST8SIA6, CAMKK2, LNP1, TOMM70, SH2D3A, MALL, SCFD2, POU6F1, SRL, PMPCA, ENTR1, CBFA2T3, MIER2, FUBP1,
DNAJB4, GIPC2, CNIH2, SLF2, PNKD, MAN2B1, WDR83, PDGFC, USP51, SMURF2, CPAMD8, GMIP, ECSCR, GPR108, TRIP10, CLSTN1, CNOT3, IFITM5, CPT1A, GOLGA3, DCAF12, MMP17, MSANTD7, PRKCA, MYZAP,
PJA1, RBKS, DNASE1L2, ZNF703, EIF4EBP1, RAVER1, ADAM10, SPRED3, GGN, ZFYVE21, RGS11, SDC3, MORN5, NDUFA8, SIK3, TUBA1A, CEP295, CHCHD2, RNF44, ACVR1, PFKFB1, COG5, DUS4L-BCAP29, LOC390937, SLC6A3,
CKAP5, CTR9, ACSM2B, AEBP1, ANAPC1, XYLT1, NOSIP, HACE1, GREB1L, PDZK1, GRINA, SLC15A2, AURKAIP1, MYL3, FBXL18, LOXHD1, CPSF3, HPS1, APOBEC3D, TMPRSS6, C1QL2, ZNF334, COX7A1, KRTCAP2, HCAR3,
HCAR2, BEND2, RAB20, MYO5A, PIGA, PARS2, MSLN, SAFB, ZNF418, INPP4B, FRAT2, GRIPAP1, NKAIN1, NDFIP2, SCX, AQP6, TEAD1, THOC7, HS3ST6, CCDC186, ZNF843, ALKBH6, PLK2, IRX3, CCDC43,
CA2, METTL18, GGTLC1, CCND2, CFAP410, SPTAN1, JAG2, NPHS2, FGF17, ZDHHC9, DDRGK1, FARSA, CPEB2, TMED1, FAM151B, PKMYT1, CPLX1, POPDC3, TNFRSF4, FTCDNL1, COX6A2, DOK7, CCDC154, UBE3D, GNB1,
ZNF236, NRF1, UPP2, ZNF827, DENND5B, TTLL12, PAWR, PCDH7, WEE2, DENND11, STOX2, SZT2, MED8, MAP4K3, FAM236B, EPHX1, PDGFRA, TUT1, SPACDR, ENKD1, HSPA6, LLPH, C8G, PPP2R3A, LSMEM2,
CES1, REC8, SGSM2, TXN2, AK1, CRLF1, RAB1B, INTS1, ZFAND2A, PPP1CC, STON1-GTF2A1L, SMAD2, LRRC4, MTAP, GPC4, SMUG1, SPOCK3, RAPSN, CYB5D2, ZSCAN18, UBE2O, AANAT, EFCC1, SESN1, CEP57L1,
HSF5, ACBD4, MEDAG, HTR7, ATOSB, TMEM114, ADM2, SEPHS2, ATF6B, CDKN3, GDF11, DR1, NACC2, ZNF497, FRG2, KRT17, KRT19, ASMT, LGI2, SLC39A7, INO80, NEDD4, ADAM11, RXRB, PELP1,
LRRC26, COPS9, EML5, ARHGAP21, AK8, NUDT3, ARPC1B, ACTR3C, LRRC61, TBC1D4, DPP9, AP3M2, SEPTIN6, TNFRSF14, SCAI, GLYR1, PRDX2, PPA1, P2RX1, MTRF1, TCERG1L, TMEM238, RPL28, CREBBP, PIGZ,
GCN1, VWF, EHMT1, ERLIN1, AMOT, SBF1, MRPL39, PPHLN1, YAF2, GGACT, CABP5, LRTOMT, LRRC51, FOXL3, DGCR8, SEMA4B, FADD, SLC25A45, CSAG1, FAM9A, PEDS1, THOC2, USP33, METAP1, CLINT1,
SFTPC, UBE2Q1, MGARP, FIGNL2, RTP5, LRIG3, HOXC8, RAB3IL1, PLK5, TADA1, OR5T1, MRPL51, NCAPD2, BPI, TBC1D10A, LIN54, SDR16C5, BTBD2, WNT7B, MELK, RFWD3, FOXJ3, SRXN1, CYB5A, ZNF438,
LRRC3C, ZNF688, FAM216A, UQCRQ, GDF9, LINC02610, GNPDA1, SECISBP2L, ZNF77, TFAP4, TMEM115, CLEC3A, TADA3, NSMF, CRB3, ALDH1A2, RGS10, ARHGEF7, CHAD, TTC9B, CASTOR1, MYO18A, HFM1, SERP2, PXDC1,
SFT2D1, LDHAL6A, ZDHHC2, CD47, RNF149, RPS10, RPS10-NUDT3, ZFP36L2, ACOT7, ZNF521, LYPLA1, VKORC1L1, SORCS2, TFAP2D, DMTF1, SAMD4A, EVI5L, GOPC, KAT2B, STARD13, CUX2, RELL1, SRSF12, USP48, SLC7A3,
NCSTN, POLN, HAUS3, RTL8C, SRCIN1, MYOZ3, RP9, BBS9, TMEM237, NADK2, MINDY4, GFOD2, H2AZ1, DDB1, PSMB9, PSMB8, USP21, PDE4C, SHANK2, STX6, NANOS1, FOXR1, BMF, MAGEA2B, ZNF695,
RPL26, SP8, POLD2, DDHD1, SLC35B2, MPPED2, ITSN2, BMP8B, ADCY6, ACER3, CDC50A, GPR161, C2CD4C, GRID2IP, MASP2, USP29, SLAIN2, SORBS1, KIF27, CDH17, CHRNA2, ABHD15, SDC1, SYT15, CCDC74B,
ANKDD1A, PDIA4, SNX16, GPATCH8, STARD4, ANXA4, MARCHF6, AGMAT, FCER2, FGF16, POTEB3, TPPP3, CT45A10, PRMT1, PUM2, PIGBOS1, MOGAT2, NCAPD3, OR4D5, LYAR, ZBTB49, TEX54, NUP88, TNNT1, SOBP,
TTC7B, RBMS1, FBXO36, TSNARE1, RDH13, NCBP1, AP3D1, ABTB3, RCC2, GNA11, CTBP2, FMN1, XBP1, NCKAP1, BUD13, EMILIN3, SETD2, ACVR1C, WDR82, OR52B6, MMS22L, COMTD1, THSD8, NUP50, TWF2,
GSTA4, B4GALT4, UBXN2B, BAIAP3, CADPS2, SLC7A8, SLC2A10, STK11, ENTPD4, CRLF3, NLGN2, ZNF428, ZNF585A, ARHGEF11, FAM168B, UCP1, AKAP9, TMEM230, TLNRD1, GXYLT1, MARCHF8, SPESP1-NOX5, SLC39A3, PTPN5, VMO1,
MMS19, GSTO2, FBXO7, WTIP, RASL11A, CSHL1, DCUN1D3, ERI2, ARHGAP39, PDE7A, SCYGR1, METRNL, SPHKAP, CYP2B6, BCAR3, USF2, POLR1G, REL, TRANK1, FAM216B, CTXND1, ZFP41, ADM5, DHX8, KMT5B,
RPS29, ZBTB21, FOXE1, RHOBTB1, DECR2, SPNS2, UBE2S, NCAM1, ABCG4, CHCT1, PANO1, ELP5, RIPK4, KHSRP, CACNB1, ANKRD34B, EZH2, PITPNM3, IGLON5, DMRT3, PDSS2, VPS13A, SQLE, RPL10A, TATDN2,
MPL, HOOK1, COL25A1, RNF126, PGGHG, DRGX, G0S2, DDX54, RGL4, GPR139, RASSF1, PBRM1, GJB2, BIN2, AKT2, RFPL3, KIF3A, IKZF2, GXYLT2, ZNF852, CCNQ, FTL, PCDHB11, WNT10A, USP8,
NEURL4, MAP3K10, CDKN2A, FBLN7, ZNF18, WASHC2C, FOXO1, RFPL2, RIC1, SSC5D, FLOT2, EIF4E, GLT8D1, RPL7A, MED22, SLC43A2, WDR90, QPRT, TMEM276-ZFTRAF1, CGB1, HELZ, TACC1, ATP8B2, TMBIM6, NAB2,
MAPRE1, ZAR1L, GPR84, CFAP61, KCND2, CDK19, ITGA5, ARMCX6, PIM2, ITGA2B, NPM3, KREMEN1, KATNAL2, KIAA0930, HGS, COL11A2, LENG1, ISM1, NUFIP2, MRPS24, NDUFS6, DIPK1C, SLC5A5, KDELR2, CDT1,
SRSF10, LHX4, CLMN, TNFRSF21, LAMA5, MAIP1, CRPPA, TEP1, COX6C, DTNB, MAP7, LMBR1L, PGP, VOPP1, RNFT2, SPRING1, B3GNT7, GRIN2D, KDELR1, GPR162, PLEKHF1, IL2RB, WFDC3, DNTTIP1, AKR1B1,
SLC35B1, CTSH, SLC7A14, TSC22D4, CACNA2D3, CARD19, RBPMS, MFSD6L, FBXW9, ARHGAP35, TREM2, FBL, NTRK3, TRIM69, C1QTNF12, RTN2, CYP51A1, CEP72, SLC15A1, TMEM120A, TRPM1, HP1BP3, RIMKLA, ENTHD1, TUBA4B,
PCP2, CD151, PTX4, BNIP3, MRPL18, TCP1, CGB3, PDHB, FGR, P4HTM, APOM, BAG6, ARMC7, MAPK11, MAPK1, PTF1A, SSH3, TNNT3, PRDM12, NOP56, NHERF2, RASGEF1C, B4GALNT4, TSC1, TACR3,
PSMC3, ATP7B, CRY1, PTGER4, E2F8, GLI2, COX19, TAOK1, NPIPB15, TARBP1, ETF1, CRLS1, CREB3L4, REPS1, ARL8A, TRNAU1AP, GNG12, SUPT3H, SKAP1, TMEM117, IRF4, PIAS3, SMIM29, NDUFA10, ALDH7A1,
TOX2, LY6D, TEX9, EXOC5, AP5M1, AMACR, TPRN, ERLN, MRPL34, TYSND1, LCN6, PKN1, CDX1, MLXIP, ANAPC7, XKR4, TRNP1, MIA3, CAMK2A, DKC1, SSTR2, HSPD1, RBM15, BDNF, ANKRD27,
CDKN2AIP, OGA, ANKRD63, NBPF20, UBAP2, UPK3A, LHX9, HMGN1, VWDE, ACHE, MANEAL, ZNF605, CHFR, PRRT4, MYO7B, CEACAM7, NUBP2, ZNF627, TCF7, ARFGAP2, OGFRL1, TULP1, IQCC, DHCR24, POGZ,
PHF11, ADAMTS3, KHDC4, UFSP1, CLEC14A, TPM1, ATP8B3, WDR18, CALM2, BAMBI, CD99L2, RAB3A, MTPN, RMND1, DCPH1, SDHA, CCDC127, LMTK1, CNIH1, KCNMA1, SRPK1, MFAP4, CDPF1, COL8A2, FGF8,
CSNK2A2, TANC2, USP28, CYB5R4, ZNF280D, ZDHHC11B, RCN1, NDUFA2, MAGOHB, APH1A, EEF1AKMT4-ECE2, APOBEC3G, LRRC8A, FAM246A, ASL, APIP, CFAP92, DDAH2, ANXA6, KLF2, MMD2, HEMK1, TBC1D24, MYCBPAP, CARD10,
CD99, UBE2D1, RPL23A, PBX2, CD59, ARHGAP31, TMIE, VAX1, KDM6A, FZD8, CSDC2, ASCL1, USP19, GNG4, R3HDM4, RBBP7, EGLN3, RGL2, LRPPRC, MAPK14, TPTE, NPR1, EPOP, SLC35G5, RNGTT,
ZBTB24, FKBP10, P3H4, RAB3GAP2, GOLPH3, ZNF490, TSPAN8, LSM14B, ANKRD60, ZNF211, HOXC11, OSBPL8, LPAR3, NANP, ZDHHC17, MIURF, CCDC40, SMIM43, NRG2, SLC2A13, POLR1F, PLXNA3, GET3, RNF114, SPMAP2,
RAB32, CLCN4, HUNK, TRERF1, SLC19A1, TUBA3C, LCNL1, CEP131, DYNLRB1, STX1A, MRPL15, PRDM16, DSCAM, CA10, YDJC, MIA, MYBPC2, ACTRT3, LCAT, SAFB2, PRRC2B, PDZRN3, ZNF879, KLF14, FZD5,
TRPC4, ARMC9, SMG6, RHPN2, KLF13, C1QL4, LHB, MAP1LC3B, PROSER2, FUT7, CDCA5, ZFPL1, RIC8A, BET1L, ZNF791, TMBIM1, RBM45, DEFB106B, ZNF254, PRTG, PGAM2, HOXA13, REXO4, CCDC112, FOXP2,
CCNI, CDKN1C, DUSP10, SIAH3, ANK3, PALM, PPDPF, C1D, DEFB103B, DLGAP3, ADCY4, ATP2A3, AP4E1, MSL1, MRPL24, GRIN3A, NAA50, ATP6V1A, AP4B1, RTP3, HSPE1, CDK7, URGCP-MRPS24, HMGA2, CGB2,
FAM20A, CHST9, SLC25A15, VCY, KCNJ4, ANKLE2, STAU1, INTS10, ZDHHC24, TARP, DNAI2, USB1, MEX3B, ADCY9, TMEM54, GRAMD2A, TMED5, NRARP, FLNC, AGO2, ALG8, CD164, PCNT, ANKRD50, RPLP2,
ZBTB22, TBXA2R, QTRT1, MCUR1, KEAP1, CACNG7, ANKS3, CNKSR1, HECA, SLC44A4, MTHFD1, SFT2D3, MED9, TMEM25, TMEM234, TLE1, ZAN, PDHX, PPP1R27, ESS2, CAPNS1, FAM162B, PHF2, DOCK8, FXYD4,
GPR160, PLBD1, WDR12, NBEAL1, VAMP8, GP6, GPR25, BCLAF3, SOX12, CCNE1, ARFGEF3, FAAP20, LASP1NB, AKAP17A, CTPS1, NR2C2, REC114, KCNC4, GAS1, GSK3A, IPO7, CDK13, KRTAP5-11, GRHL1, ZNF850,
NPY4R2, KIRREL3, LHFPL3, POPDC1, ABHD5, GLOD5, COPS7B, BNIP5, RANBP2, SYNE3, ARRB1, ANPEP, OR1G1, SCYL3, HLCS, GOLGA6L9, CHRM1, RPL19, BRIP1, FBXL8, BICDL2, RYK, CYP26A1, NFATC2IP, DROSHA,
TPT1, COG4, CIBAR2, CYP3A7-CYP3A51P, RNASE13, ACVR2B, EEF1AKMT2, LZTS3, MARCHF4, CHD1, MATCAP2, CDK2AP2, NMD3, DNER, SEL1L3, SIX4, USP35, KCTD21, NWD2, VASH1, GRIN3B, PLIN4, PHETA2, PNPLA3, EXOSC4,
SYT15B, ZNF260, TPRA1, ETAA1, APOA5, DLGAP2, ZNF746, NR4A2, ARMCX4, PIGU, PTGER1, AHCTF1, HLA-C, EIF4G1, ABRAXAS2, IGSF3, ZNF662, KREMEN2, SLC34A3, FGF4, NETO2, ARHGEF16, SLC4A10, ZNF76, GLS2,
ANKRD13B, ANKRD24, ANKS6, AIFM3, KCNQ4, SETD1B, RPN1, TNF, GTPBP4, BCLAF1, TRIOBP, MARVELD3, ALPK1, PITRM1, COPG2, MAOB, RBM15B, GSR, ADAMTS14, SLC39A5, MDM2, POM121C, ZNF420, PTPN11, RPL6,
CEP120, PFDN5, POLM, MPND, CHORDC1, CCDC22, PTAR1, PRNP, RHOF, LRPAP1, MXD1, RPS4Y1, SH2D3C, CLDN19, PCDHA4, BEX3, ASPM, ARL4D, NID2, BECN2, CCDC194, ERMAP, DONSON, SPC24, SMG1,
DRC3, ATXN7L3, LTV1, TMEM243, CCDC9, TMEM87B, SAGE1, ZNF736, TEN1, CAMKV, WNT1, KLHL42, MANSC4, ASB7, SCUBE1, SYNGR2, ZNF775, KCNK13, ARHGAP33, NOL9, BICRAL, CPSF4L, ARL5A, CFAP99, WDR47,
ATG4C, UMOD, PWWP2B, ZFYVE28, STBD1, USP5, SOCS1, CLPX, EEF2, KLF12, ODAD2, TBC1D9B, PDLIM1, OBI1, KIF21A, GABRB1, BRD3, GSE1, FBXO42, SZRD1, CLCN7, MVD, PIEZO2, ZNF615, NIPBL,
NPAS2, GLRA2, SRD5A3, COX18, GTF2A1, ZNF416, DRAM1, SDHB, NOL10, GGH, OAZ1, DDX51, NOC4L, FOXO3B, GJA3, LAGE3, DEXI, PIGS, PPP1R1A, JUP, POLR2E, MOCOS, KCND3, PFN3, KRT6C,
KRT6A, NRXN2, DLGAP5, FBXO10, HEBP1, SKA2, KRT14, SPATA24, BCAP29, RNF214, EEIG2, TTC39B, ZNF281, LRRTM2, NEIL2, FGF18, HSP90B1, RIOX2, MAP9, C1RL, SYCP2L, DCAF8, PCSK7, XYLT2, WDR24,
DSTYK, CLEC18B, SHISA2, LMAN2L, ZBTB12, TMCO4, DEPDC7, COX10, SAMM50, PTGES3, AP2S1, ORAI2, ETNK2, MFSD12, CDH9, ESX1, PELI1, SLC25A2, DAB2IP, CCNB2, RAPGEF5, MAPK8, GRIK5, CCDC141, RSL1D1,
TEX15, SCAPER, TSPYL5, PFDN6, PINLYP, EFCAB11, TDP1, SERTAD1, COL5A1, BCL6B, SNX14, DDX10, RPS6KA3, SCAF1, HAPSTR1, STX16, MRPS33, VEGFB, GFER, HES5, SUV39H2, METTL24, DNAAF3, UBXN2A, ADIPOR1,
PSMC5, RTN4, AGA, UNC45A, STX1B, SLC25A29, ACAD8, ZNF792, KCNG1, PLEKHG1, SELENOK, ATP5F1E, SYN1, GSKIP, PHACTR4, MMP24OS, SPRYD7, U2AF1L4, FAM86B2, FAM86B1, OR6Q1, FOXF1, ATP6V0D1, PRR11, FXYD7
